Compound: PD119319
Species: Homo sapiens
Database: Probes & Drugs

Targets (4):
- NR4A2 (nuclear receptor subfamily 4 group A member 2): cellular pActivity 5.3
- PDE4B (phosphodiesterase 4B): biochemical pActivity 6.85
- PDE4D (phosphodiesterase 4D): biochemical pActivity 5.68
- RXRA (retinoid X receptor alpha): biochemical pActivity 5.3
